GO term: L-kynurenine:2-oxoglutarate transaminase activity
Species: Mus musculus
Database: Gene Ontology annotations
Description: Catalysis of the reaction: 2-oxoglutarate + L-kynurenine = H2O + kynurenate + L-glutamate. The product 4-(2-aminophenyl)-2,4-dioxobutanoate is converted into kynurenate by a spontaneous reaction. Also acts on 3-hydroxykynurenine to form xanthurenate.
Identifier: GO:0016212
Synonyms: kynurenine-oxoglutarate aminotransferase activity; kynurenine-oxoglutarate transaminase activity
Parent terms: is a transaminase activity
Aspect: molecular function
Evidence codes: IBA biological aspect of ancestor; IDA direct assay; IEA electronic annotation; ISO sequence orthology; ISS sequence or structural similarity

Genes annotated directly (4):
- Aadat (aminoadipate aminotransferase): enables, IEA; ISS; IBA; ISO
- Got2 (glutamatic-oxaloacetic transaminase 2, mitochondrial): enables, IEA
- Kyat1 (kynurenine aminotransferase 1): enables, IEA; ISS; IBA; ISO
- Kyat3 (kynurenine aminotransferase 3): enables, IDA PMID:19029248; IDA (part of kynurenic acid biosynthetic process; occurs in cytosol) PMID:19029248; IEA; IBA
